risperidone
Homo sapiens, DSigDB

Evidence: PubChem bioassay activity

Targets (14):
- HTR7 (5-hydroxytryptamine receptor 7)
- DRD3 (dopamine receptor D3)
- HTR1D (5-hydroxytryptamine receptor 1D)
- HTR6 (5-hydroxytryptamine receptor 6)
- HTR1B (5-hydroxytryptamine receptor 1B)
- DRD1 (dopamine receptor D1)
- KCNH2 (potassium voltage-gated channel subfamily H member 2): Potency 3.1623 uM
- DRD2 (dopamine receptor D2)
- HTR1F (5-hydroxytryptamine receptor 1F)
- CYP2D6 (cytochrome P450 family 2 subfamily D member 6 (gene/pseudogene)): Potency 3.1623 uM; Potency 7.9433 uM
- HTR1A (5-hydroxytryptamine receptor 1A)
- HTR1E (5-hydroxytryptamine receptor 1E)
- HTR2A (5-hydroxytryptamine receptor 2A)
- HTR2C (5-hydroxytryptamine receptor 2C)
